# Malignant eccrine spiradenoma

Organism: Homo sapiens
Source: DisGeNET, all sources
Class: Neoplastic Process

Score below 0.1, mostly text-mined (7):
KIT, RPE65, UVRAG, TP63, CKAP4, SMUG1, ALPK1

UMLS: C1266063
